Organism: Danio rerio
Source: FishEnrichr library GO Biological Process GeneRIF Predicted zscore
Set type: genes predicted for the term from their co-expression with genes already linked to it

Genes (91):
- fbn3 (fibrillin 3)
- notch3 (notch receptor 3)
- net1 (neuroepithelial cell transforming 1)
- lamb1a (laminin subunit beta 1a)
- col2a1b (collagen, type II, alpha 1b)
- sema3d (sema domain, immunoglobulin domain (Ig), short basic domain, secreted, (semaphorin) 3D)
- sox5 (SRY-box transcription factor 5)
- cldn5a (claudin 5a)
- slit3 (slit homolog 3 (Drosophila))
- hes1 (hes family bHLH transcription factor 1)
- frem3 (Fras1 related extracellular matrix 3)
- selenon (selenoprotein N)
- jam3b (junctional adhesion molecule 3b)
- col11a2 (collagen, type XI, alpha 2)
- gli2a (GLI family zinc finger 2a)
- plod1a (procollagen-lysine, 2-oxoglutarate 5-dioxygenase 1a)
- foxc1a (forkhead box C1a)
- creb3l2 (cAMP responsive element binding protein 3 like 2)
- rasl11b (RAS-like, family 11, member B)
- krt8 (keratin 8)
- amotl2a (angiomotin like 2a)
- cad (carbamoyl-phosphate synthetase 2, aspartate transcarbamylase, and dihydroorotase)
- nog2 (noggin 2)
- hey1 (hes related family bHLH transcription factor with YRPW motif 1)
- flot2a (flotillin 2a)
- col2a1a (collagen, type II, alpha 1a)
- entpd5a (ectonucleoside triphosphate diphosphohydrolase 5a)
- fzd2 (frizzled class receptor 2)
- cdh2 (cadherin 2, type 1, N-cadherin (neuronal))
- shha (sonic hedgehog signaling molecule a)
- hoxb1a (homeobox B1a)
- wls (Wnt ligand secretion mediator)
- sparc (secreted protein, acidic, cysteine-rich (osteonectin))
- ihhb (Indian hedgehog signaling molecule b)
- tcf7l1a (transcription factor 7 like 1a)
- mmp15b (matrix metallopeptidase 15b)
- serpinh1b (serpin peptidase inhibitor, clade H (heat shock protein 47), member 1b)
- myh10 (myosin, heavy chain 10, non-muscle)
- quob (quattro b)
- abcc6a (ATP binding cassette subfamily C member 6a)
- ajuba (ajuba LIM protein)
- dld (deltaD)
- bmper (BMP binding endothelial regulator)
- col4a5 (collagen type IV alpha 5 chain)
- sdc2 (syndecan 2)
- sox9a (SRY-box transcription factor 9a)
- meis1b (Meis homeobox 1 b)
- fgfr3 (fibroblast growth factor receptor 3)
- col9a1b (collagen, type IX, alpha 1b)
- zbtb16a (zinc finger and BTB domain containing 16a)
- tbxta (T-box transcription factor Ta)
- wnt5b (wingless-type MMTV integration site family, member 5b)
- boc (BOC cell adhesion associated, oncogene regulated)
- adgra2 (adhesion G protein-coupled receptor A2)
- greb1 (growth regulating estrogen receptor binding 1)
- frem1b (Fras1 related extracellular matrix 1b)
- ephb4a (eph receptor B4a)
- mmp14a (matrix metallopeptidase 14a (membrane-inserted))
- prdm5 (PR domain containing 5)
- shhb (sonic hedgehog signaling molecule b)
- pard6gb (par-6 family cell polarity regulator gamma b)
- myo1b (myosin IB)
- sec31a (SEC31 homolog A, COPII coat complex component)
- loxl3b (lysyl oxidase like 3b)
- col4a6 (collagen, type IV, alpha 6)
- gli2b (GLI family zinc finger 2b)
- gli1 (GLI family zinc finger 1)
- hmcn2 (hemicentin 2)
- igf2bp1 (insulin like growth factor 2 mRNA binding protein 1)
- ephb4b (eph receptor B4b)
- egf (epidermal growth factor)
- meis3 (myeloid ecotropic viral integration site 3)
- ccdc80 (coiled-coil domain containing 80)
- smo (smoothened, frizzled class receptor)
- hapln1a (hyaluronan and proteoglycan link protein 1a)
- pdgfra (platelet-derived growth factor receptor, alpha polypeptide)
- tgfb3 (transforming growth factor, beta 3)
- igfbp3 (insulin like growth factor binding protein 3)
- crabp2a (cellular retinoic acid binding protein 2, a)
- slc2a10 (solute carrier family 2 member 10)
- fgfr2 (fibroblast growth factor receptor 2)
- lrp5 (low density lipoprotein receptor-related protein 5)
- fzd7a (frizzled class receptor 7a)
- fzd8a (frizzled class receptor 8a)
- vclb (vinculin b)
- fermt2 (FERM domain containing kindlin 2)
- col18a1a (collagen type XVIII alpha 1 chain a)
- bmp3 (bone morphogenetic protein 3)
- cyp26b1 (cytochrome P450 family 26 subfamily B member 1)
- sulf1 (sulfatase 1)
- col10a1a (collagen, type X, alpha 1a)

Set: optic vesicle morphogenesis (GO:0003404)
